Organism: Homo sapiens
Source: CellMarker 2.0
Tissue: Lung
Condition: normal

Marker genes (1):
- CEACAM6 (CEA cell adhesion molecule 6): experiment (PMID 26374831)

Cell type: Epithelial progenitor cell, Lung
Cell Ontology: CL:0000158
Papers: Expression of Carcinoembryonic Cell Adhesion Molecule 6 and Alveolar Epithelial Cell Markers in Lungs of Human Infants with Chronic Lung Disease. The journal of histochemistry and cytochemistry : official journal of the 2015 (PMID 26374831)
